progesterone BOSS
Homo sapiens, Enrichr library DSigDB

Set type: genes related to a drug: targets, kinase assay hits, perturbation signatures and literature links
Resource: http://tanlab.ucdenver.edu/DSigDB/DSigDBv1.0/

Genes (221):
ABCA1, ABCB1, ACKR5, ACP2, ADAM10, AFP, AGT, AKR1B1, AKR1C4, ALB, ALDH1A1, AR, ATP8A2, AURKB, BAX, BCL2, BDNF-AS, BMP15, BMP2, BRCA1, BRD2, CASP3, CAV3, CCL5, CCNB1,
CCNL2, CD34, CD4, CD44, CD55, CDH2, CDKN2A, CDT1, CFB, CGB5, CPB1, CRH, CSF2, CSH1, CXCL12, CXXC1, CYGB, CYP11A1, CYP17A1, CYP1A2, CYP21A2, CYP2B6, CYP2C19, CYP2C8, CYP2C9,
CYP2D6, CYP3A4, CYREN, DAND5, DDR2, DECR1, DES, DKK1, EDN1, EFEMP2, EGF, EGFR, EPHB2, ERBB2, EREG, ESR1, ESR2, ESRRG, ETFB, F3, F9, FGF13, FN1, FOXA1, FOXO1,
FOXP3, FSHR, FST, GCK, GDF9, GFAP, GGH, GINS1, GJA1, GNRH1, GPX1, GYPE, HADHA, HBB, HIF1A, HLA-J, HLP, HNF4A, HNF4G, HP, HSD11B1, HSD11B2, HSD17B1, HSD3B1, HTR4,
HTT, ICAM1, IFNA1, IFNG, IGF1, IGF2, IGFBP1, IGFBP3, IGLL1, IGLL2P, IGLL3P, IL10, IL1B, IL2, IL27, IL3, IL4, IL6, INS, IRF6, ISYNA1, KCNJ1, KDR, KISS1, KRT5,
KRT6B, LDHA, LEP, LEPR, LIF, MAPK1, MAPK3, MERTK, MMP2, MMP9, MPO, MTOR, MTR, MTRR, MUC16, MYC, NANS, NCOA3, NELFCD, NFE2L2, NONO, NR1H2, NR1H4, NR2F1, NR3C1,
NR3C2, NR4A1, NR4A2, NR4A3, NR5A1, NR5A2, NSG1, OPTN, OXTR, PALS2, PARP2, PAX3, PCNA, PGF, PGR, PGRMC1, PGRMC2, PLXNA3, PNPLA3, POLD4, POMC, PPARG, PR@, PRDX2, PRL,
PRLR, PRRT2, PTEN, PTGES, PTGS1, PTK2B, RARA, RARB, RARG, RB1, RNASEH2A, ROCK1, RORA, RORC, RXRA, S100A6, SCARB1, SCN5A, SERPINB2, SGSM3, SHBG, SIL1, SLC25A16, SLC25A20, SLC6A3,
SLC7A1, SOD1, SRD5A1, STAR, STAT3, SULT2A1, TACR2, TAOK1, TDP1, TLR4, TNF, TNFRSF11A, TNFSF11, TP53, TRAPPC9, TSC1, TYRP1, VEGFA, VIM, WNT4, ZNF469
